GO term: glutamate-tRNA ligase activity
Species: Saccharomyces cerevisiae S288C
Database: Gene Ontology annotations
Description: Catalysis of the reaction: ATP + L-glutamate + tRNA(Glu) = AMP + diphosphate + L-glutamyl-tRNA(Glu).
Identifier: GO:0004818
Synonyms: glutamyl-tRNA synthetase activity
Parent terms: is a aminoacyl-tRNA ligase activity
Aspect: molecular function
Evidence codes: IBA biological aspect of ancestor; IDA direct assay; IEA electronic annotation; ISA sequence alignment; NAS non-traceable author statement

Genes annotated directly (2):
- MSE1 (glutamate--tRNA ligase MSE1): enables, IEA; IBA; ISA PMID:7607232
- GUS1 (glutamate--tRNA ligase GUS1): enables, IDA PMID:11069915; IEA; IBA

Complexes and other annotated entities (1):
- Methionyl glutamyl tRNA synthetase complex: enables, NAS PMID:11069915
